Dihydrothymine dehydrogenase (DPYD)
Therapeutic Target Database, successful target

Gene: DPYD
Synonyms: Dihydrouracil dehydrogenase; Dihydropyrimidine dehydrogenase [NADP(+)]; Dihydropyrimidine dehydrogenase; DPD; DHPDHase
Class: CH/CH donor oxidoreductase
EC number: EC 1.3.1.2
Function: Catalyzes the reduction of uracil and thymine. Also involved the degradation of the chemotherapeutic drug 5-fluorouracil. Involved in pyrimidine base degradation.

Drugs by highest clinical status
Approved: Fluorouracil (inhibitor)
Phase 2: Eniluracil (modulator)
Phase 1: RO-09-4889 (modulator)
Discontinued in Phase 2: FL-386 (modulator)
Investigative: 5-Iodouracil (inhibitor); (5s)-5-Iododihydro-2,4(1h,3h)-Pyrimidinedione (inhibitor); 6-Carboxymethyluracil (inhibitor); Uracil (modulator); Flavin-Adenine Dinucleotide (inhibitor)
